NFYB (nuclear transcription factor Y subunit beta)
Homo sapiens, ChEA3 tissue library, endocrine glands

Content: genes co-expressed with the factor in samples of this tissue

Co-expressed genes (300):
HSD17B8 TUBA4B TBC1D25 RP11-193H5.7 RPL7P8 ZDHHC19 SAYSD1 SPRN RASIP1 RPL7AP26 HMGB1P10 HOXC4 GABRG2 AC005722.4 CFC1 THA1P ADRA1D NLRP2B CFC1B IGLV3-15 MTCO1P15 LRRIQ3 DHRS4L1 RP11-455B2.9 RP11-361M4.1
C2orf78 PCDHGA3 RPSAP11 SPDYE12 IQSEC2 PHF7 FABP7 PCED1A RP11-546B8.1 PRXL2B BCL2L12 HNRNPA1P26 RASA4CP RPL3P5 RFNG FBXO31 HSBP1L1 CENPP MTND4P26 FUNDC2P2 OR5BK1P MZF1 MTHFD1P1 RPL36P18 AEBP2
TSPYL3 MPC1 UQCC4 TRIM21 PNMA8B PAF1 CEP15 MTCO1P18 PDZD4 MRPS18B TRPM1 SNRNP27 BCL3 HSPD1P2 STOML2 STAMBP VRTN UFSP2 ADORA2A CELA2B RNF40 PHF21B SIAH3 SPDYE15 AGA
SPDYE11 PCIF1 H3C9P E2F6 HDAC11 MRPL2 FRG1JP PDCL MINDY3 TREX2 RASA4DP TOR1A WDR70 TBX18 TK1 SERBP1P5 UBL4A PJA1 AC007318.5 MTND1P15 VIPAS39 NPR2 MTCO1P42 RP11-347C12.1 MRM3
CHID1 RP11-500M8.7 SCAMP2 ZNF671 CCNB3 PNOC OSR1 CLCN3P1 DLGAP3 PRPF38B HAUS4 RCE1 PABPC1L2A SNTG2 ZNF764 XKRX AP000344.4 CHRM5 BCAS2 USP2 PABPC1P11 BRK1 RP11-174O3.1 DNPH1 TBC1D20
MYL12AP1 MDH2 ATF7IP2 NOS2P3 EBAG9 ASL ZDHHC3 SLC7A9 NFYC PSMC3IP SRRM3 ABCC2 VGLL4 MED31 EIF3FP3 DCAF11 CCDC60 POM121C CSPG4P13 RP11-864N7.2 WNT4 DUS3L PZP2P MRPL11 AC000089.3
NLRP11 HINT2 AC009133.22 TMPRSS11BNL HOXD8 MTND4P16 TIMM10 RPS10P2 C1QTNF4 MUC2 B3GNT6 ORC3 POLR3C TIMM29 LRRN2 TXK TMEM79 PSMB9 AGAP14P GOLGA7B ACP1 TSGA13 SMIM20 SDSL MAPK1IP1L
APPBP2 RPF1 LRWD1 AC006011.4 SLC27A3 OAF LRRC42 FLYWCH2 RPL7P32 POLR2H NDUFA5 HAUS7 C1orf122 TTC12 AC073264.10 BTF3P2 WIPI2 RP11-1023L17.2 CERS2 FKBP1B GUSBP5 MED10 FXYD6 SELENOM EEF1E1
MTG1 RMI1 PIGY SIRT5 RPL3P1 HIBADH FAM86EP PPIAP29 HTR7 SCAF1 GLRX3 SNAPC4 ELP5 SLC4A3 ZC3H15 MYPOP NAA16 SLC25A30 TAPT1 PCDHGB8P UROS SLC13A3 TTLL6 SS18L2 PPP6C
MRGBP TUSC2 ZFP1 CIDECP1 ZNHIT6 NSF TWNK DNAH10OS ZNF277 RP3-476K8.4 PRKAB2 CFAP107 ZNF365 DDHD2 BPI HYAL1 HSD17B10 RPL23AP7 EML2 TMEM214 ARMCX7P PWWP2B MRPL38 RHOD POC5
ZNF641 SPACA7 ATIC RAB10 ZCCHC10 RP11-69M1.4 PHF13 CD52 PTGER1 LSM10 DTX2 RPAP1 FIBP TMEM52B INTS11 HABP4 CHTF8P1 RPL7P50 SLC25A41 KLHL9 SMYD2 COL9A1 PCGF6 BBS12 KIFC3
RPH3AL PDE3A SDR42E2 VPS33A FAM3A PYY2 PSMD4 BARX2 PMPCB URGCP-MRPS24 YTHDF2 STKLD1 AP3M1 PDHA1 PEX10 PFDN2 SLC25A10 DNAJC8 CNTNAP3 DPH1 RANP6 EIF6 GNG10 PRP4K FKBP8
